Organism: Homo sapiens
Source: Harmonizome dataset GO Biological Process Annotations 2023
Set type: biological process
Association: gene-biological process associations from curated gene annotations
Measurement: association by literature curation

Genes (8):
ZNF683 PRDM1 IHH SH3RF1 PNP SHH GLI3 NKAP

Set: regulation of alpha-beta T cell differentiation
Any process that modulates the frequency, rate or extent of alpha-beta T cell differentiation. (Gene Ontology, GO_0046637)
Link: http://amigo.geneontology.org/amigo/term/GO_0046637
